Thomsen and Becker disease
Homo sapiens, Orphanet rare diseases and associated genes

A rare, genetic, skeletal muscle channelopathy characterized by slow muscle relaxation after contraction (myotonia).

Identifier: ORPHA:614
Parent terms: is a Neurological muscular channelopathy due to a genetic chloride channel defect; is a Congenital myotonia

Associated genes (1):
- CLCN1 (chloride voltage-gated channel 1): disease-causing germline mutation(s) (loss of function), PMID:20301529
